ATE1 (Homo sapiens): relations recorded in curated interaction databases

ATE1 interacts with APBB1 (BioGRID) [PMID 33961781]; ARL2BP (BioGRID) [PMID 33961781]; AVP (IntAct/BioGRID) [PMID 28514442, 33961781]; BMERB1 (IntAct/BioGRID) [PMID 28514442, 33961781]; CBX3 (IntAct) [PMID 21888893]; CCDC198 (BioGRID) [PMID 26186194]; CHM (IntAct) [PMID 19615732]; CIMIP4 (IntAct/BioGRID) [PMID 26186194, 28514442, 33961781]; CLDN10 (IntAct/BioGRID) [PMID 26186194, 28514442, 33961781]; CNN2 (IntAct/BioGRID) [PMID 26186194, 28514442, 33961781]; CNR2 (IntAct/BioGRID) [PMID 31616248]; COPRS (BioGRID) [PMID 33961781]; CPLX3 (BioGRID) [PMID 33961781]; CST6 (BioGRID) [PMID 33961781]; CTNNBIP1 (BioGRID) [PMID 33961781]; CTSO (BioGRID) [PMID 33961781]; DMRT1 (BioGRID) [PMID 33961781]; DMTN (BioGRID) [PMID 33961781]; DPH3 (IntAct/BioGRID) [PMID 28514442, 33961781]; DYNC1I2 (BioGRID) [PMID 28718761]; EHD1 (BioGRID) [PMID 22863883]; EPB41L4B (BioGRID) [PMID 33961781]; EXT2 (IntAct/BioGRID) [PMID 28514442, 33961781]; FAM219A (IntAct/BioGRID) [PMID 26186194, 28514442, 33961781]; FBXL19 (BioGRID) [PMID 33961781].
ATE1 interacts with FURIN (BioGRID) [PMID 33961781, 34709727]; GAST (IntAct/BioGRID) [PMID 28514442, 33961781]; GPA33 (BioGRID) [PMID 33961781]; GPR37 (IntAct/BioGRID) [PMID 28514442, 33961781]; GPSM3 (BioGRID) [PMID 33961781]; HLA-DQB2 (IntAct/BioGRID) [PMID 26186194, 28514442, 33961781]; HMGN4 (BioGRID) [PMID 33961781]; ICAM4 (BioGRID) [PMID 33961781]; IGFBP5 (BioGRID) [PMID 33961781]; IGFL3 (BioGRID) [PMID 33961781]; INS (BioGRID) [PMID 33961781]; ITGB7 (BioGRID) [PMID 33961781]; KRT40 (BioGRID) [PMID 33961781]; MAPK8 (IntAct/BioGRID) [PMID 26186194, 28514442, 33961781]; MPLKIP (BioGRID) [PMID 33961781]; MRM1 (IntAct/BioGRID) [PMID 26186194, 28514442, 33961781]; MTMR14 (BioGRID) [PMID 28675297]; NCAPH2 (BioGRID) [PMID 33961781]; NOA1 (BioGRID) [PMID 33961781]; NTAN1 (BioGRID) [PMID 32366662]; P2RX1 (IntAct/BioGRID) [PMID 28514442, 33961781]; PALM2AKAP2 (BioGRID) [PMID 33961781]; PLA2G10 (IntAct/BioGRID) [PMID 28514442, 33961781]; POU2AF1 (IntAct/BioGRID) [PMID 26186194, 28514442, 33961781]; PTAFR (BioGRID) [PMID 33961781].
ATE1 interacts with PTP4A1 (BioGRID) [PMID 33961781]; PTPN14 (BioGRID) [PMID 27432908]; QKI (IntAct/BioGRID) [PMID 28514442, 33961781]; RAB11FIP5 (BioGRID) [PMID 33961781]; RAB5A (IntAct/BioGRID) [PMID 28514442, 33961781]; RAB7B (IntAct/BioGRID) [PMID 28514442, 33961781]; RAE1 (BioGRID) [PMID 19615732]; RAP1GAP (BioGRID) [PMID 33961781]; REG4 (IntAct/BioGRID) [PMID 28514442, 33961781]; ROR2 (IntAct/BioGRID) [PMID 35384245]; RPUSD4 (BioGRID) [PMID 33961781]; SCAMP2 (BioGRID) [PMID 33961781]; SLC28A2 (BioGRID) [PMID 33961781]; SLITRK3 (BioGRID) [PMID 33961781]; SUV39H1 (IntAct/BioGRID) [PMID 23455924]; TFPI2 (BioGRID) [PMID 33961781]; TLE3 (BioGRID) [PMID 33961781]; TMED8 (BioGRID) [PMID 33961781]; TOB1 (IntAct/BioGRID) [PMID 28514442, 33961781]; TRIM25 (BioGRID) [PMID 29117863]; TRIM67 (BioGRID) [PMID 36215168]; TSPAN15 (BioGRID) [PMID 33961781]; TXNRD3 (BioGRID) [PMID 33961781]; UBR2 (BioGRID) [PMID 32366662]; VHL (IntAct) [PMID 17353931].
ATE1 interacts with VPS26B (IntAct/BioGRID) [PMID 26186194, 28514442, 33961781]; WFDC11 (BioGRID) [PMID 33961781]; XIRP2 (BioGRID) [PMID 33961781]; ZRANB1 (BioGRID) [PMID 35944360].